# calcineurin-mediated signaling (GO:0097720)

Organism: Rattus norvegicus
Source: miEAA, GO Annotations indirect mature

microRNAs (1):
- rno-miR-499-5p
